# blue cone monochromacy

Organism: Homo sapiens
Source: Rat Genome Database disease ontology annotations
Evidence codes: EXP inferred from experiment; IAGP association of genotype and phenotype; ISS sequence or structural similarity

An achromatopsia that is characterized by severely impaired color discrimination, low visual acuity, nystagmus, photophobia due to the absence of functional long wavelength-sensitive and medium wavelength-sensitive cones in the retina and has material basis in alteration in the red (OPN1LW) and green (OPN1MW) visual pigment gene cluster on chromosome Xq28 or in the locus control region for the red and green pigment genes, located adjacent to and 5-prime of the pigment gene cluster.

Genes annotated directly (2):
- OPN1LW (opsin 1, long wave sensitive): EXP from CTD; IAGP from ClinVar; IAGP from OMIM; 1 more
- OPN1MW (opsin 1, medium wave sensitive): EXP from CTD; IAGP from ClinVar; IAGP from OMIM; 1 more

Identifier: DOID:0050679
Synonyms: BCM; blue cone monochromatism; color blindness blue mono cone monochromatic type; CONE MONOCHROMATISM
Parent terms: is a X-linked recessive disease; is a achromatopsia
